GO term: RNA polymerase binding
Species: Arabidopsis thaliana
Database: Gene Ontology annotations
Description: Binding to an RNA polymerase molecule or complex.
Identifier: GO:0070063
Parent terms: is a enzyme binding
Child terms with annotated genes: RNA polymerase core enzyme binding (22)
Aspect: molecular function
Evidence codes: IBA biological aspect of ancestor; IDA direct assay; IEA electronic annotation; IPI physical interaction

Genes annotated directly (6):
- PRP40C (pre-mRNA-processing protein 40C): enables, IDA PMID:19467629; IEA; IBA
- AT5G64170 (dentin sialophosphoprotein-like protein): enables, IDA PMID:29618629
- emb2444 (RNA-binding (RRM/RBD/RNP motifs) family protein): enables, IPI with NRPB10, NRPB7 PMID:31542701
- AT4G35540 (POLLEN-EXPRESSED TRANSCRIPTION FACTOR 2): enables, IDA PMID:23713077
- PRP40B (pre-mRNA-processing protein 40B): enables, IDA PMID:19467629; IEA
- PRP40A (pre-mRNA-processing protein 40A): enables, IDA PMID:19467629; IEA

Further genes annotated to more specific terms (21):
- AT1G66500 (Pre-mRNA cleavage complex II)
- AT2G36480 (pre-mRNA cleavage complex 2 Pcf11-like protein)
- AT3G61800 (ENTH/VHS protein)
- AT4G20330 (Transcription initiation factor TFIIE, beta subunit)
- AT4G21010 (Transcription initiation factor TFIIE, beta subunit)
- AT5G08565 (Transcription initiation Spt4-like protein)
- AT5G13240 (transcription regulator)
- AT5G26760 (RNA polymerase II subunit B1 CTD phosphatase RPAP2-like protein)
- AT5G43620 (Pre-mRNA cleavage complex II)
- AT5G46030 (transcription elongation factor-like protein)
- AT5G65180 (ENTH/VHS family protein)
- ELF7 (hydroxyproline-rich glycoprotein family protein)
- ELF8 (binding protein)
- EMB3114 (Mitochondrial transcription termination factor family protein)
- NERD (GW repeat- and PHD finger-containing protein NERD)
- PCFS4 (PCF11P-similar protein 4)
- PHP (PLANT HOMOLOGOUS TO PARAFIBROMIN)
- RAP74 (transcription initiation factor IIF subunit alpha RAP74)
- SPT42 (SPT4 homolog 2)
- VIP4 (leo1-like family protein)
- VIP5 (plus-3 domain-containing protein)
